U6 snRNA 3'-end processing
Saccharomyces cerevisiae S288C, Gene Ontology annotations

Any process involved in forming the mature 3' end of a U6 snRNA molecule.

Identifier: GO:0034477
Synonyms: U6 snRNA 3' end processing
Parent terms: is a snRNA 3'-end processing
Aspect: biological process
Evidence codes: IBA biological aspect of ancestor; IEA electronic annotation; IGI genetic interaction; IMP mutant phenotype

Genes annotated directly (1):
- USB1 (phosphoric diester hydrolase): involved in, IGI with SNR6 PMID:22899009; IMP PMID:22899009; IEA; IBA
